Best1 retinopathy
Homo sapiens, Enrichr library Rare Diseases AutoRIF ARCHS4 Predictions

Set type: genes associated with a disease
Resource: https://amp.pharm.mssm.edu/geneshot/

Genes (200):
DRAM1, GPR84, ACP2, TRIM25, GRN, CD81, IL13RA1, TLR2, SLC49A3, GAK, LILRB2, GAA, RRAS, SLC15A3, STAT6, H6PD, CTDSP1, TBC1D8, PARP10, APOBR, STK40, GNS, SIGLEC1, GSN, EFHD2,
NFE2L2, VSIG4, CEBPB, SQOR, ARSA, DTX2, MYO9B, ENG, SOCS3, MROH1, TOM1, ELL, JDP2, RAB7B, SCPEP1, ITPKC, EHD1, LGALS9, CD68, MAN2B2, SERPINF1, PPARD, ABCD1, PLEKHO2, FLVCR2,
TRIP10, PI16, PRKCD, GADD45B, TNFRSF14, NPL, MAN2B1, PLAUR, PXDC1, BCL3, TMBIM1, LITAF, C1RL, AP5B1, TNFRSF1B, RASL11A, MED25, TMT1A, RELB, IER3, GNAI2, TBC1D2B, TFE3, PLXNB2, CHST15,
LILRB5, OSCAR, MMP19, TYMP, HCK, HELZ2, EPAS1, SLC16A3, NPC2, PFKFB3, SPI1, SLC66A2, PILRA, CLCN7, SPSB1, C1QA, FAM20C, TNFAIP2, RAB35, PHC2, SIGLEC9, CTSD, GRAMD1A, TMEM127, SDF4,
B4GALT5, DHX58, LAMP1, ZC3H12A, CHMP4B, DNM2, MGAT1, CEBPD, NUCB1, RAB20, ARHGEF11, BCL6, CREG1, GNAT1, NINJ1, METRNL, PACSIN2, WDTC1, ARAP1, SPHK1, MSC, MAP3K11, SLC43A2, MAPKAPK2, NAGLU,
EMILIN2, TNIP1, UNC93B1, FOSL2, TNFRSF1A, ANXA11, RNH1, UPF1, INF2, FURIN, SORBS3, C5AR1, MOB3C, GRINA, RLBP1, MMP14, WDR81, SLC38A10, ARHGAP31, RCVRN, RNF19B, CTSA, FCGRT, SERPING1, PPP1R12C,
AP5Z1, RAB5C, ARHGEF2, ACSL1, MVP, EHBP1L1, C1R, CD163, STEAP3, LRP10, CD14, LILRB3, TCIRG1, OGFR, ITGAX, TICAM1, PML, TPCN1, IFNGR2, CTSB, C1S, LILRB4, EPHX1, SBNO2, FBRS,
ADGRE2, SIRPA, PSAP, SECTM1, SRC, KCNQ1, CAST, PIM3, TNS3, TSPAN4, PNPLA6, STAB1, ZSWIM8, AMPD3, RXRA, ST6GALNAC2, ZDHHC5, CXCL16, CSF1R, VASP, C1QC, SLC39A13, PLEKHM2, NFKB2, CTSZ
